Organism: Homo sapiens
Source: Harmonizome dataset Pathway Commons Protein-Protein Interactions
Set type: interacting protein
Association: protein-protein associations from low-throughput or high-throughput protein-protein interaction data
Measurement: association by data aggregation

Genes (10):
CTBP1, FOXP1, HSP90AB1, MAPK3, FOXP4, RPIA, HSP90AA1, NFATC2, SP4, GATAD2B

Gene list: FOXP2
forkhead box P2. This gene encodes a member of the forkhead/winged-helix (FOX) family of transcription factors. It is expressed in fetal and adult brain as well as in several other organs such as the lung and gut. The protein product contains a FOX DNA-binding domain and a large polyglutamine tract and is an evolutionarily conserved transcription factor, which may bind directly to approximately 300 to 400 gene promoters in the human genome to regulate the expression of a variety of genes. This gene is required for proper development of speech and language regions of the brain during embryogenesis, and may be involved in a variety of biological pathways and cascades that may ultimately influence language development. Mutations in this gene cause speech-language disorder 1 (SPCH1), also known as autosomal dominant speech and language disorder with orofacial dyspraxia. Multiple alternative transcripts encoding different isoforms have been identified in this gene.[provided by RefSeq, Feb 2010] (NCBI Entrez Gene Database, 93986)
Link: http://www.ncbi.nlm.nih.gov/gene/93986
